Cone dystrophy
Homo sapiens, Enrichr library DisGeNET

Set type: genes associated with a disease
Resource: https://www.disgenet.org

Genes (47):
- TST (thiosulfate sulfurtransferase)
- PRPH (peripherin)
- RPGR (retinitis pigmentosa GTPase regulator)
- CNNM4 (cyclin and CBS domain divalent metal cation transport mediator 4)
- PROM1 (prominin 1)
- KCNA3 (potassium voltage-gated channel subfamily A member 3)
- COD2 (cone dystrophy 2 (X-linked))
- GUCY2D (guanylate cyclase 2D, retinal)
- CACNA1F (calcium voltage-gated channel subunit alpha1 F)
- PRPH2 (peripherin 2)
- POC1B (POC1 centriolar protein B)
- LZTFL1 (leucine zipper transcription factor like 1)
- COG4 (component of oligomeric golgi complex 4)
- SLC19A2 (solute carrier family 19 member 2)
- ALMS1 (ALMS1 centrosome and basal body associated protein)
- RPGRIP1 (RPGR interacting protein 1)
- CABP4 (calcium binding protein 4)
- PITPNM3 (PITPNM family member 3)
- RAX2 (retina and anterior neural fold homeobox 2)
- RIMS1 (regulating synaptic membrane exocytosis 1)
- ABCA4 (ATP binding cassette subfamily A member 4)
- TTLL5 (tubulin tyrosine ligase like 5)
- CDHR1 (cadherin related family member 1)
- PLXNA2 (plexin A2)
- PDE6C (phosphodiesterase 6C)
- GNAT2 (G protein subunit alpha transducin 2)
- RAB28 (RAB28, member RAS oncogene family)
- ADAM9 (ADAM metallopeptidase domain 9)
- PDE6H (phosphodiesterase 6H)
- CNGB3 (cyclic nucleotide gated channel subunit beta 3)
- CACNA2D4 (calcium voltage-gated channel auxiliary subunit alpha2delta 4)
- CDH3 (cadherin 3)
- SEMA4A (semaphorin 4A)
- NYX (nyctalopin)
- RLBP1 (retinaldehyde binding protein 1)
- GUCA1A (guanylate cyclase activator 1A)
- CERKL (CERK like autophagy regulator)
- AIPL1 (AIP like 1 HSP90 co-chaperone)
- MFRP (membrane frizzled-related protein)
- CFAP418 (cilia and flagella associated protein 418)
- BBS5 (Bardet-Biedl syndrome 5)
- CRX (cone-rod homeobox)
- PCYT1A (phosphate cytidylyltransferase 1A, choline)
- ERG (ETS transcription factor ERG)
- CNGA3 (cyclic nucleotide gated channel subunit alpha 3)
- RDH5 (retinol dehydrogenase 5)
- KCNV2 (potassium voltage-gated channel modifier subfamily V member 2)
